GO term: positive regulation of free ubiquitin chain polymerization
Species: Rattus norvegicus
Database: Gene Ontology annotations
Description: Any process that activates or increases the frequency, rate or extent of free ubiquitin chain polymerization.
Identifier: GO:1904544
Synonyms: up regulation of free ubiquitin chain polymerization; up-regulation of free ubiquitin chain polymerization; upregulation of free ubiquitin chain polymerization
Parent terms: is a positive regulation of protein polymerization; is a regulation of free ubiquitin chain polymerization
Regulates: positively regulates free ubiquitin chain polymerization
Aspect: biological process
Evidence codes: IEA electronic annotation; ISO sequence orthology

Genes annotated directly (1):
- Ambra1 (autophagy and beclin 1 regulator 1): involved in, IEA; ISO
